# Leigh disease

Organism: Danio rerio
Source: Alliance of Genome Resources disease annotations
Evidence codes: IEA electronic annotation

A cytochrome-c oxidase deficiency disease characterized by progressive loss of mental and movement abilities. Symptoms usually begin between ages of three months and two years and include loss of appetite, vomiting, irritability and seizure activity.

Associated genes (20):
- surf1 (SURF1 cytochrome c oxidase assembly factor): implicated via orthology, IEA based on SHY1 (Sce), SURF1 (Hsa), Surf1 (Dme), Surf1 (Mmu)
- sdha (succinate dehydrogenase complex, subunit A, flavoprotein (Fp)): implicated via orthology, IEA based on SDH1 (Sce), SDHA (Hsa)
- mt-atp6 (ATP synthase 6, mitochondrial): implicated via orthology, IEA based on ATP6 (Sce), MT-ATP6 (Hsa)
- lipt1 (lipoyltransferase 1): implicated via orthology, IEA based on AIM22 (Sce), LIPT1 (Hsa)
- sdhc (succinate dehydrogenase complex, subunit C, integral membrane protein): implicated via orthology, IEA based on Sdhc (Mmu)
- ndufs2 (NADH:ubiquinone oxidoreductase core subunit S2): implicated via orthology, IEA based on NDUFS2 (Hsa)
- ndufs4 (NADH:ubiquinone oxidoreductase subunit S4): implicated via orthology, IEA based on NDUFS4 (Hsa), Ndufs4 (Mmu)
- ndufs8b (NADH:ubiquinone oxidoreductase core subunit S8b): implicated via orthology, IEA based on ND-23 (Dme)
- sod2 (superoxide dismutase 2, mitochondrial): implicated via orthology, IEA based on Sod2 (Mmu)
- cox15 (cytochrome c oxidase assembly factor COX15): implicated via orthology, IEA based on COX15 (Hsa)
- ndufs8a (NADH:ubiquinone oxidoreductase core subunit S8a): implicated via orthology, IEA based on ND-23 (Dme)
- parla (presenilin associated, rhomboid-like a): implicated via orthology, IEA based on Parl (Mmu)
- atp5po (ATP synthase peripheral stalk subunit OSCP): implicated via orthology, IEA based on ATP5 (Sce)
- mt-nd6 (NADH dehydrogenase 6, mitochondrial): implicated via orthology, IEA based on MT-ND6 (Hsa)
- lrpprc (leucine-rich pentatricopeptide repeat containing): implicated via orthology, IEA based on LRPPRC (Hsa), Lrpprc2 (Dme)
- mt-nd5 (NADH dehydrogenase 5, mitochondrial): implicated via orthology, IEA based on MT-ND5 (Hsa)
- mt-nd1 (NADH dehydrogenase 1, mitochondrial): implicated via orthology, IEA based on MT-ND1 (Hsa)
- ucp2 (uncoupling protein 2): implicated via orthology, IEA based on UGO1 (Sce)
- parlb (presenilin associated, rhomboid-like b): implicated via orthology, IEA based on Parl (Mmu)
- mt-nd3 (NADH dehydrogenase 3, mitochondrial): implicated via orthology, IEA based on MT-ND3 (Hsa)

Further genes annotated to more specific terms (2):
- serac1 (serine active site containing 1)
- echs1 (enoyl-CoA hydratase, short chain 1)

Identifier: DOID:3652
Synonyms: infantile Leigh disease; infantile necrotizing encephalomyelopathy; infantile subacute necrotizing encephalopathy; juvenile Leigh disease; juvenile subacute necrotizing encephalomyelopathy; juvenile subacute necrotizing encephalopathy
Parent terms: is a cytochrome-c oxidase deficiency disease; is a Pyruvate Metabolism, Inborn Errors; is a Metabolic Brain Diseases, Inborn
Child terms with annotated genes: mitochondrial short-chain enoyl-CoA hydratase 1 deficiency (1); 3-methylglutaconic aciduria with deafness, encephalopathy, and Leigh-like syndrome (1); French Canadian Leigh disease (1)
